Oral Manifestations
Homo sapiens, Harmonizome dataset DisGeNET Gene-Phenotype Associations

Link: https://www.disgenet.org/browser/0/1/0/C0029166
Set type: phenotype
Association: gene-phenotype associations curated from genetic association studies
Measurement: genetic association by data aggregation from genome-wide association and other genetic association studies

Genes (7):
- BRAF (B-Raf proto-oncogene, serine/threonine kinase)
- GUSB (glucuronidase beta)
- MBL2 (mannose binding lectin 2)
- NOD2 (nucleotide binding oligomerization domain containing 2)
- OFD1 (OFD1 centriole and centriolar satellite protein)
- TNF (tumor necrosis factor)
- VDR (vitamin D receptor)
